regulation of mitotic spindle assembly
Caenorhabditis elegans, Gene Ontology annotations

Any process that modulates the frequency, rate or extent of mitotic spindle assembly.

Identifier: GO:1901673
Synonyms: regulation of spindle assembly involved in mitosis
Parent terms: is a regulation of mitotic spindle organization; is a regulation of spindle assembly
Regulates: regulates mitotic spindle assembly
Aspect: biological process
Evidence codes: IBA biological aspect of ancestor

Genes annotated directly (3):
- npp-21 (TPR_MLP1_2 domain-containing protein): involved in, IBA
- ran-3 (Regulator of chromosome condensation): involved in, IBA
- Y67D2.5 (N-acetyltransferase 9-like protein): involved in, IBA
